# glyceraldehyde-3-phosphate dehydrogenase (NAD+) (phosphorylating) activity

Organism: Dictyostelium discoideum
Source: Gene Ontology annotations
Aspect: molecular function
Evidence codes: IBA biological aspect of ancestor; IEA electronic annotation; ISS sequence or structural similarity

Catalysis of the reaction: D-glyceraldehyde 3-phosphate + phosphate + NAD+ = 3-phospho-D-glyceroyl phosphate + NADH + H+.

Genes annotated directly (1):
- gpdA (NAD+-dependent glyceraldehyde phosphate dehydrogenase): enables, IEA; ISS; IBA

Identifier: GO:0004365
Parent terms: is a glyceraldehyde-3-phosphate dehydrogenase (phosphorylating, [NAD(P)+] ) activity
